polynucleotide 5'-phosphatase activity
Macaca mulatta, Gene Ontology annotations

Catalysis of the reaction: a 5'-phosphopolynucleotide + H2O = a polynucleotide + phosphate.

Identifier: GO:0004651
Parent terms: is a phosphatase activity
Child terms with annotated genes: mRNA 5'-diphosphatase activity (1); mRNA 5'-triphosphate monophosphatase activity (1)
Aspect: molecular function
Evidence codes: IBA biological aspect of ancestor; IEA electronic annotation

Genes annotated directly (2):
- DUSP11 (dual specificity phosphatase 11): enables, IBA; IEA
- RNGTT (RNA guanylyltransferase and 5'-phosphatase): enables, IEA

Further genes annotated to more specific terms (1):
- DXO (decapping exoribonuclease)
